Relations of Homo sapiens BTBD1 in curated interaction databases, through Pathway Commons

BTBD1 interacts with AGMAT (IntAct/BioGRID) [PMID 28514442]; AKT1 (IntAct) [PMID 32814053]; AMY1A (BioGRID) [PMID 33961781]; AMY1B (BioGRID) [PMID 33961781]; AMY1C (BioGRID) [PMID 33961781]; AMY2A (BioGRID) [PMID 33961781]; ARHGEF4 (BioGRID) [PMID 33961781]; ARIH1 (BioGRID) [PMID 27565346]; ASS1 (BioGRID) [PMID 33961781]; BDNF (IntAct) [PMID 32814053]; BMP7 (IntAct/BioGRID) [PMID 28514442, 33961781]; BOD1 (IntAct/BioGRID) [PMID 28514442]; BRD4 (IntAct) [PMID 18305892, 22761572]; BTBD2 (IntAct/BioGRID) [PMID 12878161, 28514442, 33961781]; C22orf23 (BioGRID) [PMID 33961781]; C9orf78 (IntAct/BioGRID) [PMID 26186194, 28514442, 33961781]; CARNMT1 (IntAct/BioGRID) [PMID 28514442, 33961781]; CCDC74A (BioGRID) [PMID 33961781]; CCDC74B (IntAct/BioGRID) [PMID 28514442]; CCL3L1 (BioGRID) [PMID 33961781]; CCL3L3 (BioGRID) [PMID 33961781]; CDC42SE1 (IntAct/BioGRID) [PMID 28514442, 33961781]; CELA3A (BioGRID) [PMID 33961781]; CIR1 (IntAct/BioGRID) [PMID 28514442, 33961781]; COPS2 (IntAct/BioGRID) [PMID 26186194, 28514442, 33961781].
BTBD1 interacts with COPS3 (IntAct/BioGRID) [PMID 19295130, 26186194, 28514442, 33961781]; COPS4 (IntAct/BioGRID) [PMID 19295130, 28514442, 33961781]; COPS5 (IntAct/BioGRID) [PMID 19295130, 21145461, 26186194, 28514442, 33961781]; COPS6 (IntAct/BioGRID) [PMID 19615732, 21145461, 26186194, 28514442, 33961781]; COPS7A (IntAct/BioGRID) [PMID 26496610, 28514442, 33961781]; COPS7B (IntAct/BioGRID) [PMID 28514442, 33961781]; COPS8 (IntAct/BioGRID) [PMID 28514442, 33961781]; COPS9 (BioGRID) [PMID 33961781]; CPN1 (IntAct/BioGRID) [PMID 28514442, 33961781]; CSNK1E (IntAct/BioGRID) [PMID 28514442, 33961781]; CST5 (BioGRID) [PMID 33961781]; CTSE (BioGRID) [PMID 33961781]; CUL3 (IntAct/BioGRID) [PMID 17543862, 19295130, 19995937, 21145461, 25011449, 28514442 and 5 more]; CUL5 (IntAct/BioGRID) [PMID 21145461]; DDX50 (BioGRID) [PMID 33961781]; DENR (IntAct/BioGRID) [PMID 28514442, 33961781]; DISC1 (IntAct) [PMID 31413325]; DSCAM (IntAct) [PMID 35914814]; DSCR9 (IntAct) [PMID 35914814]; EIF4EBP1 (BioGRID) [PMID 33961781]; EPN3 (IntAct/BioGRID) [PMID 26186194, 28514442, 33961781]; FAM98A (IntAct/BioGRID) [PMID 28514442, 33961781]; FLCN (BioGRID) [PMID 33961781]; FMOD (BioGRID) [PMID 25011449]; FMR1 (IntAct) [PMID 31413325].
BTBD1 interacts with FXR2 (IntAct/BioGRID) [PMID 28514442, 33961781]; GAS2L1 (BioGRID) [PMID 33961781]; GLMN (IntAct/BioGRID) [PMID 28514442, 33961781]; GNB2 (BioGRID) [PMID 33961781]; GPS1 (IntAct/BioGRID) [PMID 28514442, 33961781]; GSKIP (BioGRID) [PMID 33961781]; HOGA1 (BioGRID) [PMID 33961781]; HSP90AA1 (IntAct) [PMID 32814053]; IKZF1 (IntAct/BioGRID) [PMID 28514442, 33961781]; IL1RN (BioGRID) [PMID 33961781]; IQUB (IntAct/BioGRID) [PMID 28514442, 33961781]; KHDRBS1 (IntAct) [PMID 31413325]; LEAP2 (BioGRID) [PMID 33961781]; LGALS13 (IntAct/BioGRID) [PMID 28514442, 33961781]; LMBR1L (BioGRID) [PMID 31073040]; LNX1 (IntAct/BioGRID) [PMID 32296183]; LRR1 (BioGRID) [PMID 25011449]; LRRC4C (IntAct/BioGRID) [PMID 28514442, 33961781]; LZTS3 (BioGRID) [PMID 33961781]; MAGEB10 (BioGRID) [PMID 33961781]; MAX (BIND) [PMID 12808131]; MPP3 (IntAct/BioGRID) [PMID 32296183]; MTNR1B (IntAct/BioGRID) [PMID 26514267]; MYC (BIND) [PMID 12808131]; NECTIN2 (IntAct/BioGRID) [PMID 28514442, 33961781].
BTBD1 interacts with NHERF2 (BioGRID) [PMID 33961781]; NTAQ1 (IntAct/BioGRID) [PMID 32296183, 33961781]; OSGIN1 (IntAct/BioGRID) [PMID 26186194, 28514442, 33961781]; OTUD6B (IntAct/BioGRID) [PMID 26186194, 28514442, 33961781]; PHKA1 (BioGRID) [PMID 33961781]; PLAAT2 (BioGRID) [PMID 33961781]; PNMA1 (IntAct/BioGRID) [PMID 26186194, 28514442, 33961781]; PPIA (BioGRID) [PMID 33961781]; PPIB (BioGRID) [PMID 33961781]; PRSS2 (BioGRID) [PMID 33961781]; PSMD5 (IntAct/BioGRID) [PMID 32296183]; PYY (BioGRID) [PMID 33961781]; RALB (BioGRID) [PMID 33961781]; RBX1 (BioGRID) [PMID 33504946]; RNF4 (IntAct/BioGRID) [PMID 32296183]; ROBO3 (BioGRID) [PMID 33961781]; RSPH1 (IntAct) [PMID 35914814]; SEMA4C (BioGRID) [PMID 33961781]; SH3GLB2 (BioGRID) [PMID 33961781]; SPATA24 (IntAct/BioGRID) [PMID 28514442, 33961781]; SYF2 (IntAct/BioGRID) [PMID 28514442, 33961781]; TACSTD2 (BioGRID) [PMID 33961781]; TAF1 (BIND) [PMID 12808131]; TAOK3 (IntAct/BioGRID) [PMID 32707033]; TARDBP (IntAct) [PMID 32814053].
BTBD1 interacts with TCP10L (IntAct/BioGRID) [PMID 28514442, 33961781]; THRSP (BioGRID) [PMID 33961781]; TK1 (BioGRID) [PMID 33961781]; TOP1 (BioGRID/HPRD) [PMID 11818025, 21092135]; TPPP2 (BioGRID) [PMID 33961781]; TRAFD1 (IntAct/BioGRID) [PMID 28514442, 33961781]; TRAPPC10 (IntAct/BioGRID) [PMID 28514442, 33961781]; TRAPPC4 (IntAct/BioGRID) [PMID 28514442, 33961781]; TRAPPC5 (IntAct/BioGRID) [PMID 28514442]; TRAPPC9 (IntAct/BioGRID) [PMID 28514442, 33961781]; TRIM25 (BioGRID) [PMID 29117863]; TRIM5 (HPRD) [PMID 12878161]; TTC9C (BioGRID) [PMID 33961781]; TULP3 (IntAct/BioGRID) [PMID 23414517]; UBE2M (IntAct/BioGRID) [PMID 28514442, 28581483, 33961781]; UBXN1 (IntAct/BioGRID) [PMID 26186194, 28514442, 33961781]; UCP2 (BioGRID) [PMID 33961781]; USP25 (BioGRID) [PMID 33961781]; WFDC2 (IntAct/BioGRID) [PMID 28514442]; ZNF414 (BioGRID) [PMID 33961781]; ZNF444 (BioGRID) [PMID 33961781].